response to interleukin-6
Sus scrofa, Gene Ontology annotations

Any process that results in a change in state or activity of a cell or an organism (in terms of movement, secretion, enzyme production, gene expression, etc.) as a result of an interleukin-6 stimulus.

Identifier: GO:0070741
Synonyms: response to IL-6
Parent terms: is a response to cytokine
Child terms with annotated genes: cellular response to interleukin-6 (19)
Aspect: biological process
Evidence codes: IEA electronic annotation; ISS sequence or structural similarity

Genes annotated directly (2):
- CHI3L1 (chitinase 3 like 1): involved in, IEA; ISS
- CITED1 (Cbp/p300 interacting transactivator with Glu/Asp rich carboxy-terminal domain 1): involved in, IEA

Further genes annotated to more specific terms (19):
CEBPA, CTR9, FER, IL6, IL6R, IL6ST, JAK1, NFKB1, PHB1, PTGIS, PTPRT, RELA, SBNO2, SMAD4, SRC, ST18, ST3GAL6, STAT3, YAP1
